Gene set: negative regulation of apoptotic process (GO:0043066)
Species: Caenorhabditis elegans
Database: WormEnrichr library GO Biological Process 2018
Set type: genes annotated to a Gene Ontology biological process

Genes (58):
Y50D4B.6, sel-12, lin-18, hif-1, W03A5.1, svh-2, tfg-1, gck-1, csp-2, ver-1, daf-2, kin-36, him-6, abl-1, scd-2, F09G2.1, vps-41, rad-51, icd-1, kin-16, pig-1, fsn-1, F11E6.8, kin-15, ubc-17,
kin-23, kin-9, F09A5.2, pag-3, ced-4, F59F5.3, flor-1, cam-1, hop-1, R09D1.12, maea-1, let-23, strd-1, dad-1, old-2, eya-1, cgh-1, ceh-30, ced-9, vab-1, ver-4, W04G5.10, ver-3, egl-15, ned-8,
ape-1, npp-14, csp-3, B0252.1, old-1, R09D1.13, cul-1, kin-30
